Organism: Xenopus tropicalis
Source: Alliance of Genome Resources disease annotations
Evidence codes: IEA electronic annotation

Associated genes (1):
- dmxl2 (Dmx-like 2): implicated via orthology, IEA based on DMXL2 (Hsa)

Disease: autosomal dominant nonsyndromic deafness 71
An autosomal dominant nonsyndromic deafness that has material basis in heterozygous mutation in the DMXL2 gene on chromosome 15q21.
Identifier: DOID:0080267
Synonyms: autosomal dominant deafness 71; DFNA71; HEARING LOSS, AUTOSOMAL DOMINANT 71
Parent terms: is a autosomal dominant nonsyndromic deafness
